# L-tyrosine:2-oxoglutarate transaminase activity

Organism: Arabidopsis thaliana
Source: Gene Ontology annotations
Aspect: molecular function
Evidence codes: EXP inferred from experiment; IBA biological aspect of ancestor; IDA direct assay; IEA electronic annotation; IMP mutant phenotype; ISS sequence or structural similarity; TAS traceable author statement

Catalysis of the reaction: L-tyrosine + 2-oxoglutarate = 3-(4-hydroxyphenyl)pyruvate + L-glutamate.

Genes annotated directly (7):
- AT1G80360 (Pyridoxal phosphate (PLP)-dependent transferases superfamily protein): enables, EXP PMID:26163189; IEA
- AT4G28410 (Tyrosine transaminase family protein): enables, IBA
- AT4G28420 (Tyrosine transaminase family protein): enables, IBA
- AT5G36160 (Tyrosine transaminase family protein): enables, IDA PMID:21188077; IDA PMID:27726859; IBA; IEA
- SUR1 (Tyrosine transaminase family protein): enables, IBA
- TAT3 (tyrosine aminotransferase 3): enables, IBA; ISS PMID:9342878
- TAT7 (Tyrosine transaminase family protein): enables, TAS PMID:16008101; IDA PMID:22540282; IMP PMID:22540282; IDA PMID:27726859; 2 more

Shown not to apply (1):
- CORI3 (Tyrosine transaminase family protein): enables, IDA PMID:12525491

Identifier: GO:0004838
Synonyms: L-tyrosine-2-oxoglutarate transaminase activity; L-tyrosine:2-oxoglutarate aminotransferase activity
Parent terms: is a aromatic-amino-acid:2-oxoglutarate transaminase activity
